Glucocorticoid deficiency 1
Homo sapiens, Harmonizome dataset DISEASES Text-mining Gene-Disease Association Evidence Scores 2025

Set type: disease
Association: gene-disease associations from automated text-mining of biomedical literature
Measurement: association by text-mining

Genes (9):
FGD1, TACR3, GNRHR, MC2R, AVPR2, POMC, RHO, NNT, KISS1R
